Organism: Aspergillus nidulans FGSC A4
Source: Gene Ontology annotations
Aspect: biological process
Evidence codes: IBA biological aspect of ancestor; IEA electronic annotation

Genes annotated directly (3):
- dbp5 (ATP-dependent RNA helicase DBP5): involved in, IBA; IEA
- ANIA_02737 (mRNA export factor mexA): involved in, IBA; IEA
- ANIA_01157 (protein gle1): involved in, IBA; IEA

Genes annotated directly: involved in, IEA (4):
ANIA_06651, ANIA_09398, hulA, spt6

Genes annotated directly: involved in, IBA (8):
ANIA_04293, ANIA_02226, ANIA_05482, ANIA_03864, nic96, ANIA_09509, iws1, ANIA_01238

GO term: poly(A)+ mRNA export from nucleus
The directed movement of poly(A)+ mRNA out of the nucleus into the cytoplasm.
Identifier: GO:0016973
Synonyms: poly(A) mRNA export from nucleus; poly(A)+ mRNA export from cell nucleus; poly(A)+ mRNA export out of nucleus; poly(A)+ mRNA transport from nucleus to cytoplasm; poly(A)+ mRNA-nucleus export
Parent terms: is a mRNA export from nucleus
